Organism: Homo sapiens
Source: ChEA3 tissue library, circulatory
Content: genes co-expressed with the factor in samples of this tissue

Co-expressed genes (300):
ATOH1, OR4S1, AC011513.3, TAAR5, TRAV7, OR56A1, RP11-1H8.6, OR2T5, OR2T29, MRM3P1, OR2Y1, CYCTP, DNM1P49, HMHB1, IFNA10, KRTAP9-8, OR7D4, REG3G, RP1-281E18.1, RP11-168J5.2, RP11-408E5.4, RP11-51L5.7, RP11-805L22.1, SOCS2P1, TRIM77BP,
ZCCHC13, OR10G1P, IQCF5, RP11-513D4.3, KRTAP4-4, OR4A11P, OR8B8, OR5BS1, GLYCAM1, RP11-1166P10.8, SNX3P1Y, OR5A1, OR51A7, OR52E2, RP11-88L20.1, OR3A5P, AC007908.1, KRTAP20-4, OR2T34, TPRX1P1, OR7G3, OR51G1, KRTAP6-3, RP11-3M1.3, SETD6P1,
OR51S1, TRAV25, SLC6A18, HNRNPMP2, TRBV25OR9-2, IFNA14, OR13H1, CRYGB, KRTAP19-3, OR4B1, VN1R40P, KCNK16, SPPL2C, PADI6, GJB1, CXorf66, DEFB118, ZNRF4, SPMIP7, OR5D18, OR51A4, OR2T3, OR1M1, OR4K14, RP1-81D8.5,
OR4X1, CST9, CATSPER4, KIF2B, MSGN1, OR8K5, TEKTL1, NEUROG3, OR4S2, FEZF1, FAM181A, KRT76, KRTAP10-2, KIR2DL1, OR52A1, KRTAP10-8, IGHV1OR21-1, HTR1A, ISX, PRM2, TCP11X1, OR4D6, MRGPRG, TM4SF5, OR2AJ1,
RP11-293B20.2, ACTRT2, RP1-200G19.1, RP11-216M21.9, LGALS16, IGHV3OR16-15, BPIFB2, OR13A1, ANHX, AC104451.2, CCT8L2, KRT33A, VN1R4, KLK12, FRG2EP, KRT85, OR10H5, NXF2, CLDN25, OR14A2, KRT71, FAM236A, OR56A3, KIR2DL3, KRTAP10-4,
OR2G3, MRGPRX1, KRTAP16-1, ZNF648, KIR3DL3, OR4D9, BPIFA1, LMX1A, EIF4E1B, INS, CPXCR1, OR5J2, RETNLB, OLIG3, CRYGC, S100A7P3, OR4K17, TRIM42, DSCR4, SLC6A19, ZNF971P, CYP2A7P1, CBY2, OR5V1, OR8B4,
RP11-583F24.4, CDX4, OR8G1, OR10D3, GLYATL3, OR1G1, DEFB126, RP11-529P9.1, AC004899.3, OR5AU1, RFX6, OR6V1, OR52E4, FAM47A, FCN2, OR10G8, TRAV1-1, COL6A5, OR4D10, RP5-859I17.3, DEFB119, OR51D1, FGF4, LRRC52, OR13C2,
TGIF2LX, PGLYRP3, OR10P1, ALOX15P2, TFAMP2, SLC22A12, WFDC10A, PRAMEF12, LINC02572, OR4L1, AL022345.11, RNF17, OR10H4, LRFN2, TGM6, MS4A18, MORC1, GRXCR1, OR4M1, OR6B2, RP11-1137G4.4, NEUROG1, GPR31, OR11G2, RP11-257I8.1,
MAS1L, TUBA3GP, ALPI, CRHR1, TMEM247, NLRP4, RP11-1033H12.3, LRIT1, CPLX2, UMOD, ADGRA1, PCDH8, PITPNM3, PSKH2, SLC22A24, TRAV29DV5, NKX6-3, AVPR1B, GSTA3, MYF6, OR52K2, NPVF, CLRN2, CRISP1, SLC22A7,
PRSS56, PCARE, GC, PRG3, TBATA, USH1C, H4C7, OR2A14, OR51K1P, SPATA31D1, OR6B1, AC254560.1, RP11-351O2.2, GOT1L1, FAM30B, GARIN5B, HTR3D, APCS, OR4H12P, OR10W1, OR4D5, FSHR, CLEC6A, NUP210P1, OR2L5,
GPR25, TAS2R40, NEU2, SIGLEC29P, LCN8, TMEM174, SCP2D1, KRTAP10-7, LRRC72, OR51J1, ADRA1B, MUC22, SMR3B, LCN9, LCE4A, TGM7, AC084121.17, TMEM202, OTOL1, KRTAP24-1, SPATS1, OR56B3P, AGXT2, IFNA2, SERPINA4,
DRD3, OR4K13, OR3A4P, KRTAP4-11, RP11-93O17.1, OR14K1, OR3A1, ATP12A, DEFB125, POU2AF2, OR6K2, HERC2P3, OR9I1, SPATA31E3P, RBBP8NL, SLC17A1, KRTAP10-11, PRSS3P3, ABCG8, ADAD1, PDHA2, GPR149, SPINK2, OR5D16, RTL4

Transcription factor: HOXD12 (homeobox D12)
